Disease: cochlear disease
Species: Mus musculus
Database: Alliance of Genome Resources disease annotations
Description: Pathological processes of the snail-like structure (COCHLEA) of the inner ear (LABYRINTH) which can involve its nervous tissue, blood vessels, or fluid (ENDOLYMPH).
Identifier: DOID:5463
Synonyms: cochlear diseases
Parent terms: is a inner ear disease
Evidence codes: IEA electronic annotation

Associated genes (5):
- Il6 (interleukin 6): marker via orthology, IEA based on Il6 (Rno)
- Tnf (tumor necrosis factor): marker via orthology, IEA based on Tnf (Rno)
- Slc26a4 (solute carrier family 26, member 4): implicated via orthology, IEA based on SLC26A4 (Hsa)
- Il1b (interleukin 1 beta): marker via orthology, IEA based on Il1b (Rno)
- Slc17a8 (solute carrier family 17 (sodium-dependent inorganic phosphate cotransporter), member 8): marker via orthology, IEA based on Slc17a8 (Rno)
